# Highly expressed in Fibroblast periodontal ligament

Organism: Homo sapiens
Source: miEAA, Cellular miRNAome Highly expressed mature

microRNAs (13):
hsa-miR-222-3p hsa-miR-125b-5p hsa-miR-191-5p hsa-miR-26a-5p hsa-miR-30a-5p hsa-miR-27a-3p hsa-let-7a-5p hsa-miR-22-3p hsa-miR-21-5p hsa-miR-100-5p hsa-miR-127-3p hsa-miR-199a-3p hsa-miR-221-3p
